Hyperlipoproteinemias
Homo sapiens, Enrichr library DisGeNET

Set type: genes associated with a disease
Resource: https://www.disgenet.org

Genes (42):
ABCA1, ABCG5, ADIPOQ, ALB, APOA1, APOA5, APOBEC1, APOC2, APOC3, APOE, CETP, CHDH, CNBP, CRP, F7, GFPT1, GPIHBP1, HSD11B1, KL, LCAT, LDLR, LEP, LIPC, LPA, LPL,
MTTP, NOS3, PON1, PPARA, RGN, SDC1, SERPINA13P, SERPINC1, SERPINF2, SHC1, SHH, SLC27A1, SMARCD1, SREBF1, TGFB1, VCAM1, VSNL1
